TERF2 human tf ARCHS4 coexpression
Homo sapiens, Enrichr library ARCHS4 TFs Coexp

Set type: genes whose expression correlates most with the named gene across public RNA-seq samples
Resource: http://amp.pharm.mssm.edu/archs4

Genes (299):
KIF6, CMB9-22P13.1, FAM153CP, RNFT2, ZNF814, AP5S1, ADGRD2, INTS6, PSTK, RPS6KA5, LINC03042, RP11-111M22.2, LYPD5, RP11-286N22.8, GSDMA, MAS1, CFAP92, OPHN1, C5AR2, C2orf81, SLC35E3, HYPK, FOXL2NB, PDE4C, ZNF835,
ADAM29, TSLIG3C, ZNF445, KLHL33, SEPTIN14, CNKSR3, CABP4, USHBP1, TLCD2, ZNF829, IZUMO1, GLB1L3, TMC7, RP11-804M7.1, C12orf43, SLC25A16, ZNF674, IARS2P1, BCAS4, EML6, PCDHB13, MANSC1, LA16C-431H6.6, SIGLEC8, ATP1A4,
TOGARAM2, ZNF8, IPO5P1, ZBTB8A, TBXA2R, TMEM105, ZNF101, ZFHX4, ORC6, OLA1P3, NUGGC, AC110926.4, SMAD2, FBXL18, PDZD7, DHODH, SLC52A1, RP1-217P22.2, POLN, YWHAQP5, PRXL2C, AL354828.2, CHRNB4, DDX50P1, TMEM213,
PGBD4, PKD1L2, TMPRSS11BNL, RP11-460G11.2, KCTD19, SH2D3A, ZDHHC24, EYA3, VENTXP4, THAP6, FBXO48, DOCK8-AS1, SPACA6, ZNF969P, CFAP74, HERC2P8, PCBD2, ZNF665, C1orf167, RAD51C, PLA2G4C, MTCO3P21, HMGB1P39, ADAMTS4, LYRM7,
EFCAB12, ORAI2, SNX29P2, AP1S3, ZNF716, LYRM4, EXOSC6, CEACAM22P, AC156455.2, ZNF713, PRELID3A, AGO3, YIPF4, CTC-281F24.3, MDS2, ABCA17P, RP11-428G5.7, ZBTB8B, FBXL20, OLA1P2, RP5-1000K24.2, NEK5, ZNF850, RP11-586D19.1, BNIP3P28,
CASP2, RGS13, AP005901.1, CTD-2521M24.4, RP11-570L14.1, FRRS1L, ZNF527, F2RL3, RP11-820K3.3, HERC2P5, C4orf36, OR13I1P, PPP2R5C, RP11-15G8.1, AL353898.1, RP11-266L9.1, EIF3EP2, XPNPEP3, RASGRP3, RP11-44F14.1, GTF2IRD2, IAH1, PCDHA4, POLR3K, DAAM1,
TERB1, SRSF6, CTC-539A10.7, HYKK, CCDC150, NOL9, AC111200.2, ZNF844, NMNAT1, ZNF283, MYCBPAP, CTB-159G17.4, PEX26, TCEANC2, TPTE2P2, ZNF506, MGAT4C, EFCAB5, ASB18, ZBTB25, PDCD6IPP2, GTF2IP7, STPG1, PPP5D1P, ZC3H12D,
DLEU1, FBXO36, CHAF1B, LDHBP1, ZNF774, ZNF891, OR7D2, STRC, GABPB2, KB-1980E6.2, MORN3, PBOV1, TAF8, DCLRE1C, FAM221A, PRR19, MED18, LCTL, RP11-331G2.6, SSTR2, RP11-386I23.1, NOTO, GEMIN6, SRSF3, XKR9,
DISP2, RP11-597G23.1, RPP14, AFG2A, AP006285.2, HCAR1, KIR3DX1, SH2D6, ORC4, PCDHA9, ZNF99, AP4S1, IHO1, CRPPA, LANCL3, CCNB3P1, TOR1AIP2, SLC9A4, PABIR3, CCDC122, FAAP24, ABC7-42404400C24.1, CATSPER2, CFAP97D1, TRIM73,
PCDHGA6, ZNF273, AMD1P4, MOGAT3, XRRA1, ZYG11A, RPL7P52, ZNF793, RP11-77H9.1, TMEM116, ZNF785, NPFFR1, SKA1, DPYSL2, GALR1, MORF4L1, RP11-58E21.1, KCNG4, ZNF347, QPCTL, RP11-583F2.1, ZNF396, MCF2L2, AC016712.1, RP11-2I17.1,
C2orf92, AC073065.3, ZKSCAN3, CNOT9, ZNF766, ATP6V0A2, FTO, KCNV1, ZNF675, TMEM192, AP006285.1, MTND4P30, MAP1B, PAAF1, NKAP, RP11-365F18.3, RIMS2, C6orf62, MTCO1P25, ALG14, RP11-648O15.1, RP11-339B9.1, MRPS17P1, OPA3, CACNG8,
ZNF556, RP11-153I24.5, ACTR3C, ZNF233, SGK3, SPRYD4, ACBD7, PRSS27, P2RX5-TAX1BP3, C2CD4A, SNRNP35, SLC25A45, SPC25, IZUMO2, SLC36A2, RP11-307A17.2, RP11-74M13.4, OTUD6A, RILPL1, ZNF70, NIM1K, LINC02210, EFCAB11, PAN3
